Relations of Homo sapiens C12orf60 in curated interaction databases, through Pathway Commons

C12orf60 interacts with BMP4 (IntAct) [PMID 25416956]; ERP27 (IntAct/BioGRID) [PMID 32296183].